# Striate palmoplantar keratoderma ORPHA:50942

Organism: Homo sapiens
Source: Enrichr library Orphanet Augmented 2021
Set type: genes associated with a disease
Resource: http://www.orphadata.org/

Genes (102):
AADACL2, ALDH3B2, BPIFC, C1orf116, CALML3, CALML5, CARD18, CDSN, CERS3, CLCA2, COL17A1, CRCT1, CWH43, DSC1, DSC3, DSG1, DSP, DUOXA1, FAM25A, FAM25BP, FAM25C, FAM25G, FOXN1, FRG2HP, GJB4,
GJB5, GRHL3, IL36RN, IL38, IRF6, IVL, KLK5, KLK8, KPLCE, KPRP, KRT1, KRT14, KRT16, KRT16P6, KRT2, KRT5, KRT6A, KRT6B, KRT6C, KRT77, KRT78, KRTDAP, LAD1, LCE1A, LCE1B,
LCE1C, LCE1D, LCE1E, LCE1F, LCE2A, LCE2B, LCE2C, LCE2D, LCE3D, LCE3E, LCE5A, LCE6A, LGALS7, LGALS7B, LIPK, LORICRIN, LY6D, LY6G6C, NEU2, PGLYRP3, PGLYRP4, PKP1, PLA2G4E, PPL, PSAPL1,
RNASE7, RPTN, S100A14, S100A7, SACK1C, SBSN, SCEL, SDR9C7, SERPINA12, SERPINB12, SERPINB13, SERPINB5, SLC10A6, SLC39A2, SLURP1, SPINK5, SPRR1A, SPRR1B, SPRR2A, SPRR2B, SPRR2D, SPRR2E, SPRR2G, SPRR4, TMPRSS11F,
TRIM29, WFDC5
